# cytokine production involved in inflammatory response (GO:0002534)

Organism: Mus musculus
Source: miEAA, GO Annotations indirect mature

microRNAs (4):
mmu-miR-17-5p, mmu-miR-129-5p, mmu-miR-709, mmu-miR-15a-5p
